axoneme
Macaca mulatta, Gene Ontology annotations

The bundle of microtubules and associated proteins that forms the core of cilia (also called flagella) in eukaryotic cells and is responsible for their movements.

Identifier: GO:0005930
Synonyms: ciliary axoneme; cilium axoneme; flagellar axoneme; flagellum axoneme
Parent terms: is a cellular anatomical structure; part of cytoskeleton; part of ciliary plasm
Child terms with annotated genes: radial spoke (12); axonemal dynein complex (17); axonemal microtubule (48); axonemal basal plate (1); axonemal doublet microtubule (37); distal portion of axoneme (1); outer dynein arm docking complex (1); axonemal central apparatus (5)
Aspect: cellular component
Evidence codes: IBA biological aspect of ancestor; IDA direct assay; IEA electronic annotation

Genes annotated directly (4):
- CFAP119 (cilia and flagella associated protein 119): is active in, IEA
- CFAP161 (cilia and flagella associated protein 161): is active in, IEA
- PTTG1 (PTTG1 regulator of sister chromatid separation, securin): is active in, IEA
- SPTBN5 (spectrin beta, non-erythrocytic 5): located in, IDA PMID:23704327

Genes annotated directly: is active in, IBA (14):
- CFAP36 (cilia and flagella associated protein 36)
- EFCAB5 (EF-hand calcium binding domain 5)
- IFT172 (intraflagellar transport 172)
- CFAP184 (cilia and flagella associated protein 184)
- CCDC63 (coiled-coil domain containing 63)
- CFAP263 (cilia and flagella associated protein 263)
- DYDC2 (DPY30 domain containing 2)
- SPATA4 (spermatogenesis associated 4)
- HYDIN (HYDIN axonemal central pair apparatus protein)
- LCA5L (lebercilin LCA5 like)
- LCA5 (lebercilin LCA5)
- DNAI7 (dynein axonemal intermediate chain 7)
- LRTOMT (leucine rich transmembrane and O-methyltransferase domain containing)
- BBS7 (Bardet-Biedl syndrome 7)

Genes annotated directly: located in, IEA (112):
- GABARAP (GABA type A receptor-associated protein)
- NME5 (NME/NM23 family member 5)
- TEKT4 (tektin 4)
- MARK4 (microtubule affinity regulating kinase 4)
- DNAH1 (dynein axonemal heavy chain 1)
- ATG16L1 (autophagy related 16 like 1)
- CFAP52 (cilia and flagella associated protein 52)
- SEPTIN4 (septin 4)
- SEPTIN7 (septin 7)
- CFAP45 (cilia and flagella associated protein 45)
- ODAD3 (outer dynein arm docking complex subunit 3)
- CFAP57 (cilia and flagella associated protein 57)
- ATG7 (autophagy related 7)
- DNAJB13 (DnaJ heat shock protein family (Hsp40) member B13)
- NPHP1 (nephrocystin 1)
- WDPCP (WD repeat containing planar cell polarity effector)
- EFHB (EF-hand domain family member B)
- ATG5 (autophagy related 5)
- NUBP2 (NUBP iron-sulfur cluster assembly factor 2, cytosolic)
- IFT80 (intraflagellar transport 80)
- DNAH8 (dynein axonemal heavy chain 8)
- RIBC2 (RIB43A domain with coiled-coils 2)
- CFAP77 (cilia and flagella associated protein 77)
- CRYBG3 (crystallin beta-gamma domain containing 3)
- EFHC1 (EF-hand domain containing 1)
- DYNC2I2 (dynein 2 intermediate chain 2)
- DYNLT4 (dynein light chain Tctex-type 4)
- DNAI2 (dynein axonemal intermediate chain 2)
- C1H1orf87 (chromosome 1 C1orf87 homolog)
- AK8 (adenylate kinase 8)
- DNAI4 (dynein axonemal intermediate chain 4)
- CFAP61 (cilia and flagella associated protein 61)
- CFAP300 (cilia and flagella associated protein 300)
- DNAI1 (dynein axonemal intermediate chain 1)
- TEKT3 (tektin 3)
- PIERCE2 (piercer of microtubule wall 2)
- RSPH3 (radial spoke head 3)
- CYB5D1 (cytochrome b5 domain containing 1)
- RPGRIP1L (RPGRIP1 like)
- MAK (male germ cell associated kinase)
- LOC100424218 (radial spoke head 10 homolog B)
- DRC3 (dynein regulatory complex subunit 3)
- DNAL4 (dynein axonemal light chain 4)
- TSSK6 (testis specific serine kinase 6)
- TEKT2 (tektin 2)
- AKAP14 (A-kinase anchoring protein 14)
- ENKD1 (enkurin domain containing 1)
- CIMIP2B (ciliary microtubule inner protein 2B)
- GPBP1L1 (GC-rich promoter binding protein 1 like 1)
- ODAD4 (outer dynein arm docking complex subunit 4)
- TEKT1 (tektin 1)
- RSPH1 (radial spoke head component 1)
- RP1 (RP1 axonemal microtubule associated)
- DRC10 (dynein regulatory complex subunit 10)
- CENPF (centromere protein F)
- CIMIP2A (ciliary microtubule inner protein 2A)
- CFAP210 (cilia and flagella associated protein 210)
- CRYZ (crystallin zeta)
- CCDC66 (coiled-coil domain containing 66)
- CIMIP2C (ciliary microtubule inner protein 2C)
- DNAH5 (dynein axonemal heavy chain 5)
- CFAP221 (cilia and flagella associated protein 221)
- DRC4 (dynein regulatory complex subunit 4)
- A0A1D5QH92
- CFAP91 (cilia and flagella associated protein 91)
- RIBC1 (RIB43A domain with coiled-coils 1)
- TOGARAM1 (TOG array regulator of axonemal microtubules 1)
- DRC7 (dynein regulatory complex subunit 7)
- ENKUR (enkurin, TRPC channel interacting protein)
- DAW1 (dynein assembly factor with WD repeats 1)
- DRC9 (dynein regulatory complex subunit 9)
- BRWD1 (bromodomain and WD repeat domain containing 1)
- AMBRA1 (autophagy and beclin 1 regulator 1)
- TTC21B (tetratricopeptide repeat domain 21B)
- CFAP70 (cilia and flagella associated protein 70)
- EFHC2 (EF-hand domain containing 2)
- ODAD2 (outer dynein arm docking complex subunit 2)
- PIERCE1 (piercer of microtubule wall 1)
- TEKT5 (tektin 5)
- SEPTIN2 (septin 2)
- DNAH6 (dynein axonemal heavy chain 6)
- TUBB4A (tubulin beta 4A class IVa)
- DUSP3 (dual specificity phosphatase 3)
- PIK3R4 (phosphoinositide-3-kinase regulatory subunit 4)
- CFAP68 (cilia and flagella associated protein 68)
- SSNA1 (SS nuclear autoantigen 1)
- EFCAB6 (EF-hand calcium binding domain 6)
- RPGRIP1 (RPGR interacting protein 1)
- CCDC181 (coiled-coil domain containing 181)
- SPACA9 (sperm acrosome associated 9)
- CCDC146 (coiled-coil domain containing 146)
- SEPTIN9 (septin 9)
- ARL6 (ARF like GTPase 6)
- DNAL1 (dynein axonemal light chain 1)
- NEK8 (NIMA related kinase 8)
- FBXL13 (F-box and leucine rich repeat protein 13)
- MNS1 (meiosis specific nuclear structural 1)
- BBOF1 (basal body orientation factor 1)
- RPGR (retinitis pigmentosa GTPase regulator)
- STK36 (serine/threonine kinase 36)
- DNAH7 (dynein axonemal heavy chain 7)
- SPAG16 (sperm associated antigen 16)
- DRC5 (dynein regulatory complex subunit 5)
- LRRC23 (leucine rich repeat containing 23)
- DNAH3 (dynein axonemal heavy chain 3)
- CAMSAP3 (calmodulin regulated spectrin associated protein family member 3)
- CFAP90 (cilia and flagella associated protein 90)
- DRC12 (dynein regulatory complex subunit 12 homolog)
- NME7 (NME/NM23 family member 7)
- CFAP107 (cilia and flagella associated protein 107)
- WDR11 (WD repeat domain 11)
- DNAH10 (dynein axonemal heavy chain 10)

Genes annotated directly: is active in, IBA | located in, IEA (26):
A0A1D5QA68, CCDC39, CCSAP, CFAP206, CFAP44, DCDC2, DNAAF1, DNAH2, DNAH9, DNALI1, DRC2, DYDC1, IFT140, INPP5E, KIFAP3, LOC114675467, LOC696443, NME8, RSPH4A, RSPH6A, RSPH9, SELENOI, SPATA7, SPEF1, TTLL8,
WDR35

Genes annotated directly: located in, IEA | is active in, IBA (6):
IFT54, DYNC2H1, SPAG6, TTLL3, DYNC2LI1, CFAP43

Genes annotated directly: colocalizes with, IEA (4):
- DYNLT2B (dynein light chain Tctex-type 2B)
- PRKACA (protein kinase cAMP-activated catalytic subunit alpha)
- PRKAR1A (protein kinase cAMP-dependent type I regulatory subunit alpha)
- PRKAR2A (protein kinase cAMP-dependent type II regulatory subunit alpha)

Genes annotated directly: part of, IEA (5):
- ARL13B (ADP ribosylation factor like GTPase 13B)
- GLI3 (GLI family zinc finger 3)
- GLI1 (GLI family zinc finger 1)
- GLI2 (GLI family zinc finger 2)
- IFT57 (intraflagellar transport 57)

Further genes annotated to more specific terms (32):
- DUSP21 (dual specificity phosphatase 21)
- ROPN1L (rhophilin associated tail protein 1 like)
- DYNC1I2 (dynein cytoplasmic 1 intermediate chain 2)
- SPMIP6 (sperm microtubule inner protein 6)
- TEKTIP1 (tektin bundle interacting protein 1)
- TUBA4A (tubulin alpha 4a)
- RSPH14 (radial spoke head 14 homolog)
- SPMIP10 (sperm microtubule inner protein 10)
- DNHD1 (dynein heavy chain domain 1)
- SPMIP11 (sperm microtubule inner protein 11)
- DNAAF19 (dynein axonemal assembly factor 19)
- HIGD1A (HIG1 hypoxia inducible domain family member 1A)
- CEP162 (centrosomal protein 162)
- SAXO1 (stabilizer of axonemal microtubules 1)
- LOC718515 (stabilizer of axonemal microtubules 2)
- SPAG17 (sperm associated antigen 17)
- DNAI3 (dynein axonemal intermediate chain 3)
- CFAP20 (cilia and flagella associated protein 20)
- IFT70A (intraflagellar transport 70A)
- SPMIP9 (sperm microtubule inner protein 9)
- IQUB (IQ motif and ubiquitin domain containing)
- EFCAB10 (EF-hand calcium binding domain 10)
- F7FQT4
- CFAP65 (cilia and flagella associated protein 65)
- CFAP144 (cilia and flagella associated protein 144)
- CFAP276 (cilia and flagella associated protein 276)
- SPAG8 (sperm associated antigen 8)
- KIF9 (kinesin family member 9)
- SPMIP8 (sperm microtubule inner protein 8)
- CFAP126 (cilia and flagella associated protein 126)
- CFAP95 (cilia and flagella associated protein 95)
- PACRG (parkin coregulated)
